# mitotic centrosome separation (GO:0007100)

Organism: Drosophila melanogaster
Source: FlyEnrichr library GO Biological Process GeneRIF Predicted zscore
Set type: genes predicted for the term from their co-expression with genes already linked to it

Genes (52):
- Bap170 (Brahma associated protein 170kD)
- bin3 (bicoid-interacting protein 3)
- Blm (Bloom syndrome helicase)
- Bub1 (Bub1 kinase)
- cmet (CENP-meta)
- cnk (connector enhancer of ksr)
- Dcr-1 (Dicer-1)
- emb (embargoed)
- feo (fascetto)
- Ge-1 (Ge-1)
- Hira (hira)
- hyd (hyperplastic discs)
- Iswi (Imitation SWI)
- Klp10A (Kinesin-like protein at 10A)
- Klp61F (Kinesin-like protein at 61F)
- krimp (krimper)
- l(3)mbt (lethal (3) malignant brain tumor)
- Map205 (Microtubule-associated protein 205)
- mei-41 (meiotic 41)
- mld (molting defective)
- msk (moleskin)
- msps (mini spindles)
- mus101 (mutagen-sensitive 101)
- Naa15-16 (N(alpha)-acetyltransferase 15/16)
- ncd (non-claret disjunctional)
- Nup154 (Nucleoporin 154kD)
- Nup214 (Nucleoporin 214kD)
- Nup358 (Nucleoporin 358kD)
- Nup98-96 (Nucleoporin 98-96kD)
- pav (pavarotti)
- pcm (pacman)
- pds5 (precocious dissociation of sisters 5)
- Phf7 (PHD finger protein 7)
- PolH (DNA polymerase eta)
- POSH (Plenty of SH3s)
- Rbf (Retinoblastoma-family protein)
- rig (rigor mortis)
- rod (rough deal)
- scny (scrawny)
- scra (scraps)
- SMC1 (Structural maintenance of chromosomes 1)
- snama (something that sticks like glue)
- Spc105R (Spc105-related)
- step (steppke)
- sti (sticky)
- Su(z)12 (Su(z)12)
- Sym (Symplekin)
- TER94 (Transitional endoplasmic reticulum 94)
- trr (trithorax-related)
- Uba1 (Ubiquitin activating enzyme 1)
- Vang (Van Gogh)
- woc (without children)
